Organism: Mus musculus
Source: miEAA, GO Annotations indirect mature

microRNAs (9):
- mmu-miR-705
- mmu-miR-3076-5p
- mmu-miR-16-5p
- mmu-miR-297a-5p
- mmu-miR-694
- mmu-miR-3109-3p
- mmu-miR-362-5p
- mmu-miR-24-3p
- mmu-miR-340-5p

microRNA set: serotonin uptake (GO:0051610)
